# Dysphoric mood

Organism: Homo sapiens
Source: DisGeNET, curated associations
Class: Mental or Behavioral Dysfunction

Associated genes (7):
- SLC6A4 (solute carrier family 6 member 4): score 0.34; PSYGENET; 3 papers
- COMT (catechol-O-methyltransferase): score 0.32; PSYGENET; 2 papers
- DRD4 (dopamine receptor D4): score 0.31; PSYGENET; 1 papers
- OPRM1 (opioid receptor mu 1): score 0.31; PSYGENET; 1 papers
- CRHR2 (corticotropin releasing hormone receptor 2): score 0.30; PSYGENET; 1 papers
- MAPK14 (mitogen-activated protein kinase 14): score 0.30; PSYGENET; 1 papers
- PDYN (prodynorphin): score 0.30; PSYGENET; 2 papers

UMLS: C0233477
